CLCC1
Homo sapiens, Enrichr library BioPlex 2017

Set type: proteins that physically interact with the named protein or belong to its complex
Resource: http://bioplex.hms.harvard.edu/

Genes (10):
- PLSCR1 (phospholipid scramblase 1)
- TSPAN15 (tetraspanin 15)
- SEMA7A (semaphorin 7A (JohnMiltonHagen blood group))
- TBCE (tubulin folding cofactor E)
- UBR1 (ubiquitin protein ligase E3 component n-recognin 1)
- TMBIM6 (transmembrane BAX inhibitor motif containing 6)
- SPNS3 (SPNS lysolipid transporter 3, sphingosine-1-phosphate (putative))
- GMCL1 (germ cell-less 1, spermatogenesis associated)
- PTPRG (protein tyrosine phosphatase receptor type G)
- DAZAP2 (DAZ associated protein 2)
